# regulation of vascular permeability

Organism: Homo sapiens
Source: Harmonizome dataset GO Biological Process Annotations
Set type: biological process
Association: gene-biological process associations from curated gene annotations
Measurement: association by literature curation

Any process that modulates the extent to which blood vessels can be pervaded by fluid. (Gene Ontology, GO_0043114)

Genes (24):
- ADM (adrenomedullin)
- ANGPT1 (angiopoietin 1)
- ARHGAP35 (Rho GTPase activating protein 35)
- AZU1 (azurocidin 1)
- BDKRB2 (bradykinin receptor B2)
- CTNNBIP1 (catenin beta interacting protein 1)
- CXCR2 (C-X-C motif chemokine receptor 2)
- FGFBP3 (fibroblast growth factor binding protein 3)
- HRH1 (histamine receptor H1)
- MYLK3 (myosin light chain kinase 3)
- NPPB (natriuretic peptide B)
- NPR1 (natriuretic peptide receptor 1)
- PDE2A (phosphodiesterase 2A)
- PDE3A (phosphodiesterase 3A)
- PTPRJ (protein tyrosine phosphatase receptor type J)
- RAMP2 (receptor activity modifying protein 2)
- SLIT2 (slit guidance ligand 2)
- SRC (SRC proto-oncogene, non-receptor tyrosine kinase)
- TACR1 (tachykinin receptor 1)
- TACR2 (tachykinin receptor 2)
- TEK (TEK receptor tyrosine kinase)
- TJP1 (tight junction protein 1)
- UCN (urocortin)
- YES1 (YES proto-oncogene 1, Src family tyrosine kinase)

Link: http://amigo.geneontology.org/amigo/term/GO:0043114
